# PMC4243378-13059 2014 494 MOESM1 ESM.xlsx-S1 20 MonoIFN CIITA Upstream re-Monocytes Induced IFN CE Marks CIITA Overlapping RFX5 RFX5

Organism: Homo sapiens
Source: Enrichr library Rummagene transcription factors
Set type: gene sets mined from supplementary tables of open-access papers
Resource: https://rummagene.com/

Genes (69):
FOXO3 SMARCA4 RARB GABPB1 IRF8 SIN3A NUPR1 PHB2 STAT3 NR4A1 SP1 PML RELB IRF4 JUND VHL CEBPA SPI1 SMAD7 CUX1 TP53 STAT2 MNT GABPA SATB1
FOXO1 TAF4B CIITA IRF9 NLRC5 IRF2 RFXAP NFE2L2 GTF2B GATA6 BACH1 PIAS3 CTCF IRF7 NFKB1 JUN CREBBP RFXANK TAF5 BCL3 NFYC RELA REL NR3C2 NFYB
NFIL3 ATF1 LEF1 CNOT7 FOS CARM1 STAT1 TBP FOSB IRF1 RFX5 YES1 PRDM1 ZNF148 NR3C1 YY1 EZH2 ELF3 SIN3B

Study: PMC4243378
